Drugs and their targets in the Therapeutic Target Database (DSigDB)
Organism: Homo sapiens

CHEMBL308234: antagonist of ESR1, ESR2
WAY-169916: inhibitor of ESR1, ESR2
8-Prenylnaringenin: inhibitor of ESR1, ESR2, PDE5A
CHEMBL281499: inhibitor of ESR2
CHEMBL24950: inhibitor of ESR2
evex: antagonist of ESR2; drug s of ESR2
1-CHLORO-6-(4-HYDROXYPHENYL)-2-NAPHTHOL: inhibitor of ESR2
thiogenistein: inhibitor of ESR2
CHEMBL439806: inhibitor of ESR2
4-(4-hydroxyphenyl)-1-naphthaldehyde oxime: inhibitor of ESR2
CHEMBL59438: inhibitor of ESR2
CHEMBL144897: inhibitor of ESR2
2-(4-HYDROXY-PHENYL)BENZOFURAN-5-OL: inhibitor of ESR2
CHEMBL195560: inhibitor of ESR2
(4-sulfophenyl)mercury: inhibitor of ESR2
CHEMBL144431: inhibitor of ESR2
CHEMBL955: inhibitor of ESR2
TUPICHINOL C: inhibitor of ESR2
CHEMBL198411: inhibitor of ESRRA
CHEMBL402491: inhibitor of ESRRA
CHEMBL250300: inhibitor of ESRRA
CHEMBL402493: inhibitor of ESRRA
CHEMBL250301: inhibitor of ESRRA
CHEMBL198679: inhibitor of ESRRA
CHEMBL198089: inhibitor of ESRRA
CHEMBL372783: inhibitor of ESRRA
CHEMBL440757: inhibitor of ESRRA
CHEMBL250097: inhibitor of ESRRA
eribaxaban: inhibitor of F10; drug s of F10
Rivaroxaban: inhibitor of F10; drug s of F10
DNC000584: inhibitor of F10
Fidexaban: inhibitor of F10
dx-9065a: inhibitor of F10
Trimidox: inhibitor of F10
SR 90107: inhibitor of F10
AGN-PC-0MUXO5: inhibitor of F10
DPC 423: inhibitor of F10
YM-60828: inhibitor of F10
enoxaparin: inhibitor of F10; drug s of F10
Idraparinux: inhibitor of F10; drug s of F10
